nutrient utilization: decreased (methionine)
Saccharomyces cerevisiae S288C, Saccharomyces Genome Database phenotype annotations

Parent terms: is a nutrient utilization: decreased

Genes whose perturbation gives this phenotype (1):
- MET13 (methylenetetrahydrofolate reductase (NAD(P)H) MET13): reduction of function, classical genetics, Minimal Medium, slightly slower growth PMID:32934008; reduction of function, classical genetics, Minimal Medium, significantly reduced growth PMID:32934008; reduction of function, classical genetics, Minimal Medium, significantly reduced rate PMID:32934008; 1 more
